Organism: Mus musculus
Source: miEAA, GO Annotations indirect mature

microRNAs (2):
- mmu-miR-124-3p
- mmu-miR-320-3p

microRNA set: early endosome to recycling endosome transport (GO:0061502)
